# hsa-miR-515-5p

Organism: Homo sapiens
Source: Harmonizome dataset TargetScan Predicted Nonconserved microRNA Targets
Set type: microRNA
Association: target gene-microRNA associations predicted using nonconserved miRNA seed sequences
Measurement: association by computational motif search

Genes (624):
SLC39A2, MPP1, GNPDA2, ZNF600, MCCC1, P4HA2, TAL2, ZNF92, SLC25A5, PLCL2, NAF1, ZNF552, RNF144B, CXCL6, CEMIP2, ZNF595, OTUD1, MGLL, ZNF273, FAM199X, PAQR8, DLGAP5, RNASEH1, ZNF680, PI15,
CLNK, PICALM, ANKRD30A, RAI14, DYM, LPIN1, CSGALNACT2, ALS2, CENPA, FAM162A, ATPSCKMT, PASK, ZDHHC9, ZNF420, ZNF808, NPY1R, RHBDL2, HSPH1, EEF2KMT, MAGEA11, ROR1, RABL6, GRIK1, GK, TMEM45A,
KRTAP13-1, RFX4, NUDT15, C5orf24, LINC02909, PLEKHG7, ZNF789, FAM86C1P, ARPP21, RGS17, IWS1, STX6, ITGB8, ALDH7A1, YIPF4, PATL2, E2F8, ME1, ELP1, BEND7, KCNA4, GAS2, GLRX, UBE2U, ACTR3C,
AP3S1, TBC1D9, RNF103-CHMP3, MAB21L1, PNP, MID2, ZWINT, LCE5A, DZIP3, UQCC6, AK3, TSC22D1, SAP18, METTL15, ZNF566, EDN3, TMPRSS11E, FBN3, SPEN, CADPS2, FLVCR2, ZCCHC9, FLNB, CDH1, RSL24D1,
KAT14, LDHC, BIN3, ZFYVE21, RWDD4, DTNBP1, FZD3, CHMP3, RBM43, ZNF10, ZNF681, LPCAT3, AFF4, DDX47, ZNF84, ZNF845, RNASE6, CALCRL, TC2N, S100A7A, ZFAND4, PRR11, HPGDS, COPG2, TCEA3,
PGGT1B, DNAH10, PPT1, SACS, LPCAT1, PRMT2, VWA5B1, THSD7B, NNT, PRDM9, FOXE1, WIPI1, IKBIP, UBR3, LTBP1, ZNF578, NOS1AP, ADAM8, ITSN1, KIF20B, COL14A1, ZNF582, NDUFA5, NDRG4, TMEM144,
TRIML2, POLR2D, RIPOR3, MAVS, SCN8A, CHURC1-FNTB, FRS2, NFAT5, GINS2, NFKBIA, ZNF564, CALHM5, MADCAM1, HAT1, FBXL4, UBXN2A, SYCP2, SLK, ZNF611, CCDC144A, GSG1, PDE3B, SCML4, TRADD, MYH1,
HSPD1, ZNF639, MARCHF7, PDP1, MAP7D2, DDIT4L, FSHB, RERE, PPP2R3A, CCN1, LPGAT1, ZNF691, PRR3, PLXNA4, FNTB, ZNF701, HDDC2, L3MBTL4, LCA5, GPIHBP1, DBF4, MAP7D3, UBASH3B, CCDC140, SLC35A5,
PSMC3IP, C2CD2, ZNF395, MIB1, ZNF43, ZNF568, PRORP, CASP10, PCDHA9, EIF2B1, SNX24, TIMM23, SIRT2, TMEM128, SLC4A7, DDX28, GOLGA7, DOCK4, NRG3, C11ORF48, TPRG1, NCR3LG1, TXLNGY, WDHD1, PLAC8,
RHCG, GDI2, YWHAG, LSM8, FEN1, HELB, ZNF678, PRPF38B, DYNLRB1, S100Z, SKA3, FOXJ2, ZPR1, GATA2, PLA2G4F, GLTP, CDRT4, NFKBIB, TVP23C-CDRT4, YES1, THEMIS, ORC2, COPS8, FAM135B, COXFA4,
CDC42, ZNF107, CHSY1, TGFBR2, CERS6, HMGN2, SRPK2, STX3, SHOX2, IFI44L, IGFBP3, PRR18, TEX12, RAB18, PCDHB6, ZEB2, TRIM39, SPDYE2, SLC35D4, SPDYE2B, GCM1, SLC8A3, CCDC117, SEPTIN10, EPDR1,
SHTN1, ATM, NPAS2, PTGDR2, ZNF385B, CD46, MBD1, RAB11A, ATP10B, SEMA5B, POLI, ATP1B3, FAM86B1, PIK3C3, TMX1, EMX2, THBD, PHLDA1, NDFIP2, FAM86B2, SH2D5, ACSL4, NCAM2, SRD5A3, BEX5,
DUSP19, TRAT1, KCNS1, C2CD4A, MAGEB18, C11orf87, COL5A2, SYN3, FANCF, DUSP8, SPATS2, CLVS1, PITHD1, CDS1, CIAPIN1, OSTC, PRDM2, TMEM107, PTGDR, CLDN16, UACA, SLC27A6, SETD4, DNAAF2, PLEKHS1,
TMEM52, NHEJ1, RIOX2, WIPF2, ZMYND8, ICOS, COL19A1, POMGNT1, SMAP1, FAABTP, RSF1, PIKFYVE, NID2, TRNAU1AP, DSC2, TSEN2, MED20, GAREM1, PLEKHA5, AMZ1, PLAGL2, SNRPE, CDC42EP4, MARCHF6, ZNF140,
PPP1R14C, ZNF493, NIT1, MOSPD2, MAP3K7CL, NHLRC1, SCD, PASD1, GTF2E1, SCAF11, ECPAS, ABRA, OPRK1, R3HDML, SSH3, CACNB3, DAND5, RPUSD2, TCFL5, SLC28A3, CFTR, PYM1, CUX1, HJV, TRAM1,
SEMA3E, ATP6V1G1, IL10RA, IL6R, NYNRIN, OC90, GALNT11, ZNF823, MSANTD4, HS6ST3, MLLT10, RSPO3, ZNF563, DNAJA2, POGK, ZFYVE28, MTMR6, PTPN21, TAF12, ZNF506, GRM1, PRADC1, SELENOT, ASCL1, GPX8,
RPRD1B, METTL9, SNAP91, PPP1R3C, SYNCRIP, OR52D1, EHMT1, PIGA, ZXDB, CHTF8, TIMP3, HIBCH, SEC16A, ATP1A2, KCTD19, VIP, RBM41, RPP30, RSAD1, FOXN4, F2RL3, COG6, DSP, SLC16A2, ZNF695,
KIF2A, CALN1, SUSD4, TRUB1, SLC9A9, RAP2B, CCNJL, SLC39A6, COMMD8, RERGL, CLGN, PEX13, NOTCH1, SNRPD3, SIGLEC6, DCUN1D2, PMF1, NDUFC2, SPDYE1, GM2A, CSTPP1, SLC35A2, SPDYE3, DCLK3, TRIM31,
AGBL4, EML4, ATRX, ZNF117, HAS2, PLAC4, CCDC3, MLXIP, FHAD1, HTRA4, RBPMS, C3orf52, CD209, ZNF592, TRH, CHRNA1, MANSC1, ZNHIT6, SYNPR, PCDHB3, QSOX2, MKI67, ASCC3, PLXNC1, FCGR1A,
CARNS1, TBC1D16, NAA30, RAB2B, FOXC1, LONRF2, TEP1, EOGT, SEMA4C, CARMIL1, RING1, TTPAL, DPYD, NCOR1, EDN1, CYP27C1, PDGFC, HOOK1, SGPP1, ZBTB46, CRISP1, MFSD11, VWDE, INSR, MACC1,
SLC10A6, FAM117B, TUFT1, HYPK, SDAD1, C18orf54, PRUNE1, ANKRD11, ATG13, GNA12, DNMT3B, SPDYE5, ACACB, SPDYE6, ENPP3, ENPP6, GSTA4, CALM1, MAL2, ANKS4B, MIMS2, CSRNP1, SLC26A7, PDSS2, TP73,
C7orf25, SCARA5, HNRNPLL, RUFY2, IGF2BP2, MSH3, SPINT1, R3HDM4, OXSR1, OPN3, CLEC4M, OPALIN, ANO3, ZNF83, TM7SF3, ITGA5, AFAP1L2, MYLK4, ZNF813, CMTM6, DHRS12, MAGEA9B, HARS2, BLOC1S3, HNF4G,
SAXO6, PTPRB, MAGEA9, PIWIL1, MUC21, EID1, ZFAND5, FFAR4, HADHB, SPG11, CTPS1, CELF1, PABPC5, NCK1, USP36, LRP5, CCDC186, AKAP12, STAT5B, CELF5, RFK, RPS26, EXO1, PROSER1, MSX2,
PTPRG, RRS1, AZI2, VPS13D, ZNF177, NKX3-1, CD47, ZNF418, ZNF91, C8orf33, ALDH3A2, MRPL3, GK5, CC2D1B, ERCC6, NCOA1, ZNF547, ZNF398, BPHL, ZBTB21, ZNF154, IQGAP1, CCDC43, PUM1, TRPM8,
EIF1AX, POLR1F, ADAM28, GATB, GCSAML, SUMF1, MRM2, ZXDA, PPCS, EMX1, ZNF37A, ZNF559-ZNF177, ZNF708, CLIC4, GAB1, PLD5, ELOA2, RTL4, ZNF324B, NEK9, ZNF257, EIF4E3, ARL4D, XPO4

Link: http://www.targetscan.org/cgi-bin/targetscan/vert_70/targetscan.cgi?mirg=hsa-miR-515-5p
